Organism: Gallus gallus
Source: Gene Ontology annotations
Aspect: biological process
Evidence codes: IEA electronic annotation

Genes annotated directly (1):
- EPHA4 (EPH receptor A4): involved in, IEA

Further genes annotated to more specific terms (1):
- SLIT2 (slit guidance ligand 2)

GO term: corticospinal tract morphogenesis
Generation of a long process of a pyramidal cell, that carries efferent (outgoing) action potentials from the cell body in cerebral cortex layer V towards target cells in the gray matter of the spinal cord. This axonal process is a member of those that make up the corticospinal tract.
Identifier: GO:0021957
Synonyms: corticospinal tract axonogenesis; CST axonogenesis
Parent terms: is a central nervous system projection neuron axonogenesis
Child terms with annotated genes: corticospinal neuron axon guidance (1)
